Organism: Homo sapiens
Source: Enrichr library Azimuth 2023
Set type: marker genes of a cell type
Resource: https://azimuth.hubmapconsortium.org/

Genes (9):
AKR1C1, CXCL17, CYP2F1, ELF3, GSTA1, KLK11, KRT7, PIGR, TSPAN8

Set: Lung V2 (HLCA)-ann Level 4-Club
